Signature: Viral_Klein03_58genes
Species: Homo sapiens
Database: GeneSigDB
Description: Supplementary Table 1a (to Fig.3): 51 genes (excluding repeats) specifically expressed (or overexpressed) in primary effusion lymphoma (PEL)
Tissue: Viral
Study organism: Human
Platform: affy_HG-U95A
Source paper: PMID 12531789, TableS1a1

Genes (51):
ADAM15, AGPAT2, ALDH1L1, ALG3, AQP3, ATP2A2, BCAP31, CASP7, CFHR4, CFI, CTRL, DAZL, DPY19L1, GANAB, GLDC, GPAA1, GPI, GTF3C1, GUSB, GZMA, HSPA4L, IL10, IL2RB, ILF3, IQGAP2,
IRF4, LDLR, LTA4H, MIR1226, MUC1, NCOR2, NFIB, P4HA1, PAM, PLOD1, PLPP3, PRDM1, PTP4A3, RABGGTA, RPN2, SELPLG, SNORA48, SRGAP2, SULT1A4, TFPI, TNFRSF8, TPO, VARS1, VDR, VEGFA,
ZMYM3
